Transcription factor: TP63 (tumor protein p63)
Species: Homo sapiens
Database: ChEA3 tissue library, innate immunity
Content: genes co-expressed with the factor in samples of this tissue

Co-expressed genes (300):
RP11-551L14.7, RP11-22B23.2, MELK, CTD-2318O12.1, SIX1, NUSAP1, CXorf49, CXorf49B, RP11-402P6.13, CDCA2, TRDJ3, AL590763.16, EXO1, CDC25C, NUF2, CYB5B, TRDC, PLAAT2, TMPO, ASPM, BORA, KIF11, ONECUT2, SIX4, PLK4,
RP11-402P6.9, CKS1B, TTK, FANCI, POLQ, TOP2A, GINS1, SF3B3, TRDJ4, KNL1, KIF23, CEP55, ATAD2, RACGAP1, SHCBP1, STIL, CCDC68, ORC1, BUB1B, ERLEC1P1, KPNA2, CIP2A, DLGAP5, NDC80, PBK,
PRAC2, NCAPG, TRDJ2, MPHOSPH9, NIP7, RP11-551L14.8, BRCA1, KIF14, NUP205, NEK2, TUBB, ESPL1, BNIP3P11, ADAR, UBE2T, TPX2, ASF1B, RAD54L, SKA3, AC005682.6, WDHD1, SIGLEC29P, PCNA, RPL12P10, CSE1L,
LCT, KIF18A, KARS1, GTSF1, FEN1, E2F7, RP11-325P15.1, MND1, SPAG5, RP11-38J22.2, POLA1, HJURP, CDK1, RP11-402P6.12, HOXB4, SLFN13, KIF2C, BUB1, GLT1D1, WNT10B, IFITM5, TTF2, SIGLEC28P, RAET1L, AURKA,
NUP153, TCL1B, LBR, RP11-599J14.2, RFWD3, BRIP1, SGO2, CCNB1, IFT56, RRM1, NCAPG2, TUBA1B, NCAPD3, CDKN2C, RAN, FAM111B, NKD2, MKI67, GNL3LP1, CENPI, GMNN, RFC3, RUMY3, GTSE1, NUP160,
KAZALD1, RP11-415I12.2, CENPF, TEKT3, UTP20, CCT3, SERHL2, CDCA8, RINT1, NT5DC1, RP11-326C3.4, CENPN, KIF20B, PUS7, RP11-311P8.2, RUMY4, MNX1, NUP155, CDC45, ARMC12, THEM4, IFNL2, NOL11, TTC27, AMBN,
NCAPD2, GAS2, PRR11, DTL, KNTC1, MCM7, HMMR, GEN1, HELLS, ILF2, DDX12P, TCL1A, WDR75, CDC25A, RRM2, UBE2C, FOXM1, C5orf34, PKN3, LCE5A, HSP90AB1, YEATS4, TPD52, PLEKHH1, TBX20,
ZNF705EP, GMPS, PARPBP, FANCB, TIMELESS, C12orf75, USP10, DEK, KCNMB2, ADAT1, CASP2, FANCA, ZWINT, HMSD, BLM, TAF5, NUP37, HERC2P4, BIRC5, MCM4, TICRR, ESCO2, FAM197Y3, KIF18B, IFI16,
CHAF1A, SERPINB12, TCF19, TRAJ61, FBXO43, PDLIM1, DKK4, MCM6, TRAJ58, SPATA16, RP11-124L9.6, CCNA2, SMARCD1, LRRC72, BAIAP2L1, NCMAP, ELL2P2, ADH6, RP11-492C2.1, ECT2, NLRP6, CCT2, ARHGAP11A, CDC6, ESYT2,
USP1, ABCB10, SLF1, MTFR2, CTD-2302E22.5, RP11-576N17.3, XXBAC-B476C20.11, TRAJ13, RAD21, UHRF1, DHFRP1, MCM10, SNX18P7, RP11-51F16.9, IGFL1P1, KIF15, DRD5, TRAJ57, ANKEF1, SNRPGP15, TRAJ59, VN1R42P, TRAJ56, IFNL3, TRAJ16,
TRAV36DV7, DNAJC12, BCL2L12P1, TSPY9, RP4-654C18.1, C17orf78, HEATR1, TRAJ14, TRAJ36, RP11-1O2.2, HAUS6P2, MIPEPP1, TSPY1, OR7E121P, KRT38, TRAJ30, RP11-307F22.2, RP11-247I13.6, NDUFS5P2, TSPY2, LINC02694, PDIA3P2, KLK9, KRT25, RP11-381E24.1,
SNRPCP10, MCCC2, TRAV41, TBC1D3P5, IL21, RP11-462H3.2, TRAJ54, HRC, BRS3, ARHGEF39, CENPE, CHIAP3, DLX1, RP4-725G10.4, FANCM, TSEN15P1, CCDC73, UBTFL3, SPDL1, GCSHP5, UTP4, KIFC1, VARS1, CTD-2200P10.1, TIMM9P1
